Organism: Homo sapiens
Source: DisGeNET, all sources
Class: Disease or Syndrome

Score 0.3 or more (33):
- GSTM1 (glutathione S-transferase mu 1)
- TGM1 (transglutaminase 1)
- CD28 (CD28 molecule)
- CDK6 (cyclin dependent kinase 6)
- CDKN1B (cyclin dependent kinase inhibitor 1B)
- CREM (cAMP responsive element modulator)
- CX3CR1 (C-X3-C motif chemokine receptor 1)
- GADD45A (growth arrest and DNA damage inducible alpha)
- EGFR (epidermal growth factor receptor)
- GSTM3 (glutathione S-transferase mu 3)
- HBA1 (hemoglobin subunit alpha 1)
- HBA2 (hemoglobin subunit alpha 2)
- HBB (hemoglobin subunit beta)
- HBD (hemoglobin subunit delta)
- HBG1 (hemoglobin subunit gamma 1)
- ITGB2 (integrin subunit beta 2)
- KRT17 (keratin 17)
- OSM (oncostatin M)
- SERPINB9 (serpin family B member 9)
- PTGER4 (prostaglandin E receptor 4)
- RPA1 (replication protein A1)
- RSU1 (Ras suppressor protein 1)
- BTG2 (BTG anti-proliferation factor 2)
- RAB11A (RAB11A, member RAS oncogene family)
- TOB1 (transducer of ERBB2, 1)
- NT5C3A (5'-nucleotidase, cytosolic IIIA)
- CYCS (cytochrome c, somatic)
- INTS13 (integrator complex subunit 13)
- AHNAK (AHNAK nucleoprotein)
- ANKRD55 (ankyrin repeat domain 55)
- EPPK1 (epiplakin 1)
- FRMD3 (FERM domain containing 3)
- ZNF683 (zinc finger protein 683)

Score below 0.1, mostly text-mined (5):
AHR, CYP1A1, GABPA, NFE2L2, TGFA

Disease: Chloracne
UMLS: C0263454
